# chromatin organization

Organism: Drosophila melanogaster
Source: Gene Ontology annotations
Aspect: biological process
Further genes annotated only to more specific terms: 391
Evidence codes: IBA biological aspect of ancestor; IC inferred by curator; IDA direct assay; IEA electronic annotation; IEP expression pattern; IGI genetic interaction; IMP mutant phenotype; ISS sequence or structural similarity; NAS non-traceable author statement; TAS traceable author statement

The assembly or remodeling of chromatin composed of DNA complexed with histones, other associated proteins, and sometimes RNA.

Genes annotated directly (61):
- Set2 (SET domain containing 2): involved in, IDA PMID:17936709
- pea (peanuts): involved in, IMP PMID:24244416
- SuUR (Suppressor of Under-Replication): involved in, IEP PMID:12456726
- msl-1 (male-specific lethal 1): involved in, IMP PMID:19307603
- Psc (Posterior sex combs): involved in, IDA PMID:18923078
- Elba2 (Early boundary activity 2): involved in, IMP PMID:27687115
- bon (bonus): involved in, IMP PMID:15545640; IBA
- wapl (wings apart-like): involved in, IMP PMID:10747063
- jumu (jumeau): involved in, IMP PMID:20213139
- Prp19 (Pre-RNA processing factor 19): involved in, IMP PMID:24244416
- Mgtor (Megator): involved in, IMP PMID:20174442
- Su(var)3-3 (Suppressor of variegation 3-3): involved in, IMP PMID:17462898
- Bre1 (Bre1): involved in, IMP PMID:15691768
- Nup153 (Nucleoporin 153kD): involved in, IMP PMID:20174442
- dom (domino): involved in, IMP PMID:11262242
- msl-3 (male-specific lethal 3): involved in, IMP PMID:19307603; IEA
- snRNA:U1:82Eb (small nuclear RNA U1 at 82Eb): involved in, IMP PMID:24244416
- Hira (hira): involved in, IMP PMID:23150573; IEA
- pzg (putzig): involved in, IMP PMID:17634285; IBA
- Tlk (Tousled-like kinase): involved in, IGI with asf1 PMID:14561777
- HDAC1 (Histone deacetylase 1): involved in, TAS PMID:12711221
- LamC (Lamin C): involved in, IMP PMID:20505245
- lncRNA:roX2 (long non-coding RNA on the X 2): involved in, IGI with lncRNA:roX1 PMID:19307603
- Caf1-55 (Chromatin assembly factor 1, p55 subunit): involved in, IDA PMID:8524837; IDA PMID:9419341; ISS PMID:15896722
- CG7483 (uncharacterized protein): involved in, IMP PMID:24244416
- lncRNA:roX1 (long non-coding RNA on the X 1): involved in, IGI with lncRNA:roX2 PMID:19307603
- JIL-1 (JIL-1 kinase): involved in, IMP PMID:11371341; IMP PMID:17435241
- Trl (Trithorax-like): involved in, NAS PMID:11024164
- BEAF-32 (Boundary element-associated factor of 32kD): involved in, IMP PMID:17435231; IDA PMID:19108610
- HmgD (High mobility group protein D): involved in, IDA PMID:7720717; IEA
- sti (sticky): involved in, IMP PMID:18245345
- barr (barren): involved in, IMP PMID:11172718
- scf (supercoiling factor): involved in, IMP PMID:17035293
- XNP (XNP): involved in, IMP PMID:23150573; IBA
- Kdm2 (Lysine demethylase 2): involved in, IDA PMID:18923078
- E(Pc) (Enhancer of Polycomb): involved in, IMP PMID:9475733; IBA
- Btnd (Biotinidase): involved in, IMP PMID:17056793
- Chd3 (Chd3): involved in, NAS PMID:9326634
- yem (yemanuclein): involved in, IMP PMID:23408912; IBA
- nej (nejire): involved in, IMP PMID:11997517
- aly (always early): involved in, NAS PMID:11076766
- Su(var)3-9 (Suppressor of variegation 3-9): involved in, NAS PMID:12151224; IMP PMID:12524347
- Acf (ATP-dependent chromatin assembly factor large subunit): involved in, IDA PMID:12192034
- Df31 (Decondensation factor 31): involved in, IMP PMID:11112688
- Sce (Sex combs extra): involved in, IDA PMID:18923078
- fs(1)Ya (female sterile (1) Young arrest): involved in, IMP PMID:8601487
- trx (trithorax): involved in, IC PMID:12408863
- stwl (stonewall): involved in, IMP PMID:17344229
- Hcs (Holocarboxylase synthetase): involved in, IMP PMID:17056793
- E(var)3-9 (Enhancer of variegation 3-9): involved in, IMP PMID:17660546; IBA
- asf1 (anti-silencing factor 1): involved in, IDA PMID:10591219; IEA
- not (non-stop): involved in, IMP PMID:18206972
- aurB (aurora B): involved in, IMP PMID:11266459
- His4r (Histone H4 replacement): involved in, IMP PMID:33649489
- Cap-H2 (Chromosome associated protein H2): involved in, IGI with MRG15 PMID:23821596; IMP PMID:23821596
- vrs (versager): involved in, IMP
- Iswi (Imitation SWI): involved in, IMP PMID:17760505; IDA PMID:9659911
- Kdm5 (Lysine demethylase 5): involved in, IMP PMID:21205864
- Sgf11 (SAGA associated factor 11kDa): involved in, IMP PMID:18206972
- U2A (U2A): involved in, IMP PMID:24244416
- HP4 (Heterochromatin protein 4): involved in, IMP PMID:18162556

Genes annotated directly: involved in, ISS (22):
- His2A:CG31618 (histone H2A)
- His2A:CG33808 (histone H2A)
- His2A:CG33814 (histone H2A)
- His2A:CG33817 (histone H2A)
- His2A:CG33820 (histone H2A)
- His2A:CG33823 (histone H2A)
- His2A:CG33826 (histone H2A)
- His2A:CG33829 (histone H2A)
- His2A:CG33832 (histone H2A)
- His2A:CG33835 (histone H2A)
- His2A:CG33838 (histone H2A)
- His2A:CG33841 (histone H2A)
- His2A:CG33844 (histone H2A)
- His2A:CG33847 (histone H2A)
- His2A:CG33850 (histone H2A)
- His2A:CG33853 (histone H2A)
- His2A:CG33856 (histone H2A)
- His2A:CG33859 (histone H2A)
- His2A:CG33862 (histone H2A)
- His2A:CG33865 (histone H2A)
- mle (maleless)
- Spt20 (Spt20)

Genes annotated directly: involved in, IEA (19):
- barc (barricade)
- Cap-D3 (Chromosome associated protein D3)
- Cenp-C (Centromeric protein-C)
- CG18171 (uncharacterized protein)
- CG8569 (uncharacterized protein)
- Chd1 (Chromodomain-helicase-DNA-binding protein 1)
- Dek (Dek)
- Hat1 (Histone acetyltransferase 1)
- HmgZ (HMG protein Z)
- kipf (kipferl)
- MRG15 (MORF-related gene 15)
- mus101 (mutagen-sensitive 101)
- pygo (pygopus)
- Rad17 (Rad17)
- snoRNA:U3:9B (ncRNA)
- Ssrp (Structure specific recognition protein)
- Su(z)12 (Su(z)12)
- upSET (upSET)
- Zmynd8 (Zinc finger MYND-type containing 8)

Genes annotated directly: involved in, IBA (25):
Ing3, CG6254, CG4049, tplus3a, CG7368, CG42304, CG9932, tplus3b, CG7379, Ing5, CG15073, CG12259, CG10366, CG30020, CG1603, dlt, rgr, CG4707, sov, CG13367, kmg, CG4282, CG8388, CG12219, Rtf1

Genes annotated directly: involved in, ISS; IBA (23):
- His2B:CG17949 (histone H2B)
- His2B:CG33868 (histone H2B)
- His2B:CG33870 (histone H2B)
- His2B:CG33872 (histone H2B)
- His2B:CG33874 (histone H2B)
- His2B:CG33876 (histone H2B)
- His2B:CG33878 (histone H2B)
- His2B:CG33880 (histone H2B)
- His2B:CG33882 (histone H2B)
- His2B:CG33884 (histone H2B)
- His2B:CG33886 (histone H2B)
- His2B:CG33888 (histone H2B)
- His2B:CG33890 (histone H2B)
- His2B:CG33892 (histone H2B)
- His2B:CG33894 (histone H2B)
- His2B:CG33896 (histone H2B)
- His2B:CG33898 (histone H2B)
- His2B:CG33900 (histone H2B)
- His2B:CG33902 (histone H2B)
- His2B:CG33904 (histone H2B)
- His2B:CG33906 (histone H2B)
- His2B:CG33908 (histone H2B)
- His2B:CG33910 (histone H2B)

Complexes and other annotated entities (1):
- dRING-associated factors complex: involved in, IDA PMID:18923078

Identifier: GO:0006325
Synonyms: chromatin organisation; establishment of chromatin architecture; establishment or maintenance of chromatin architecture
Parent terms: is a cellular component organization
Child terms with annotated genes: nucleosome assembly (98); DNA replication-dependent chromatin assembly (8); chromatin remodeling (427); CENP-A containing chromatin assembly (6); sperm DNA decondensation (10); sperm DNA condensation (14); heterochromatin organization (168); chromatin looping (11); nucleolar chromatin organization (2)
